Organism: Homo sapiens
Source: TFLink, small- and large-scale evidence (part 1 of 3)

Targets (8706):
C6orf120, COL16A1, DENR, AUTS2, DDX49, ZMIZ1, TSC22D4, ST8SIA5, ZNF761, S100A2, PCSK1N, EP400, MAGT1, ZNF592, SDF2L1, SLC41A2, PARP1, WDR43, INTS3, TUBA4A, NUDCD3, TBC1D20, PEG10, RER1, NDUFB3,
ACSL3, MFSD2A, UPF3B, GABRB3, PUS7, NIBAN2, MOSPD1, PEMT, STXBP1, GFM2, PLXNB3, ARID4B, TERF2IP, DDX27, PCF11, UCHL1, NCR3LG1, GOLGA7, LRFN4, BLTP3B, ESRRA, SLC25A26, EPS8, FURIN, LRCH4,
RXFP4, BRD3OS, ALPK1, EFL1, ZNF184, RIC8B, SRSF9, FBXO33, ZNF473, PTGR2, SKIC3, MINK1, ANKRD13C, B3GALT6, ZNF24, KRT83, MINDY3, NUDT3, PGBD5, PFAS, REPS1, ADAMTS17, TBC1D22B, CLN5, ARHGEF9,
AKAP8L, LDB1, PCNA, MSTO1, LUM, LTO1, RPS3A, DAB1, CCDC90B, NPR1, ABLIM1, SMAD5, BBX, FAM43A, SPESP1, SMARCAL1, RECQL, RNF169, CHUK, PDCD6, IFT38, CLDN2, WDR13, SZRD1, RDH11,
ZNF528, TMEM53, TXNDC15, METTL2B, IL36RN, RPS8, PLAAT2, MTA2, KCNJ2, ZFYVE19, ESF1, RPL14, SULT6B1, ZRSR2, RPP40, STXBP4, NUDCD1, LRRC41, DCLRE1C, BICDL2, SCML4, TMED6, ATAD2, MAP3K10, SPRED3,
CTDSP1, SAV1, SLC25A19, RC3H1, CEP120, LRGUK, SRSF2, NEDD8, BTC, ATP6V1F, RFX6, C4orf51, CELF1, TRIM46, ZNF106, INTS2, ASB16, CSDE1, NOPCHAP1, GK, C22orf39, SCN7A, VEZT, GHITM, NPFF,
FBXL19, SHD, ADAP2, MRPL10, TBR1, EFCAB14, RTN4IP1, TFRC, UBQLN4, IMP4, ANAPC16, TIAM2, CHMP3, HTR4, SHPRH, GRHL3, TMEM229A, TENT5C, SEC22C, CCSER2, HMBOX1, RNF185, RNF34, SMARCA5, GPNMB,
H2BC15, RPS19BP1, ZNF704, ERP27, EID2, TMEM165, PTCD2, SRF, SF3A1, KHDRBS1, SAAL1, GALNT18, CHMP4B, CRACDL, TSPAN10, H1-0, GRAMD1C, C1orf87, COX18, HMG20A, DHX29, SLC25A28, DYNC2I1, TMEM86A, IPMK,
IPO13, DISC1, HADHA, HEMK1, HEXIM1, DOLPP1, RTF2, PLK4, TRIO, THSD4, ZNF3, PPP2R3A, ATF7IP, ZGPAT, KCNN3, SLC9A4, CPNE3, TRIM11, CCDC62, SLC1A1, GPATCH3, RND1, ZNF337, SDHB, EIF3B,
PPM1J, MSRB1, TSNAX-DISC1, PPHLN1, PXMP2, DSN1, ATP13A4, BCAP29, OTUD4, ZNF839, HYAL4, ZNF774, ZNF23, SH2D4A, EAPP, YWHAZ, ZNF284, ZNF329, TK1, TDRD12, TXNL4B, TUBG1, SNRPB2, UBTD1, TEX26,
TAF9B, USP28, AFG2B, FKBP4, GORAB, KCTD10, ABCC4, MIGA2, GRPEL2, ANKRD54, DHX36, AQR, KDM4A, RPS27A, CEP95, ZNF530, IL13RA1, TMEM120B, P4HA3, SLU7, NDUFB10, PARP15, TP53TG5, DLG4, PLCXD2,
LRRC37B, TRAPPC3, PCDHA7, NME3, CRKL, FOXRED2, LONRF1, TCP11L1, MRPS21, MUTYH, MPLKIP, ZNHIT1, FRMPD2, CYB5R1, TRAPPC2B, ARHGAP21, SDK1, COQ10A, BCL2L13, TMEM138, TMEM154, SYNCRIP, ASPHD2, NCAPD2, APOO,
CCDC3, IL17C, CMTR1, ESPNL, B3GNT4, SLC29A3, RFC4, PCNX2, CALHM5, BAHCC1, PINLYP, MASTL, MEPCE, GPR137C, ANKRD13A, RARS2, NLK, STYK1, SRSF7, SEMA6A, C2orf42, DNAJB12, ARID5B, VPS16, ZNF726,
PACSIN3, ATOSB, ESCO1, RIOX2, BRINP3, SRSF12, LRRK1, ZNF230, SLC25A47, ZNF212, DPM1, KRTCAP2, TRAV20, ZWILCH, PARD6G, ARID1B, PALS2, PLEC, SOD1, CNKSR1, EDEM1, NDST1, PMM1, ZNF34, P2RX6,
C9orf85, MED23, IGFBP2, EIF3D, PTGES3, IKZF4, TAGLN3, MCM3, TMED9, GLI1, OR7C1, ERG28, RPS15A, MMS19, HAGH, DCAKD, MLLT3, KAT2A, EHMT2, FOXO6, NPM3, MRPL39, CCNI, POLR3D, BRINP1,
CACNA1A, TBC1D22A, F11, TSACC, WDHD1, UTP14A, XRCC2, APH1B, MIS12, ITGA3, FERRY3, DCLRE1A, HSPH1, ALDH3B2, AMPD3, HPF1, TPCN2, CTIF, ARFIP2, IFT20, HINFP, KDM1A, FCHO2, CENPK, MAPK1,
DNAAF1, ZNF74, TRPV3, DHX35, SHISA9, UBC, WDR93, EIF3H, MADCAM1, EEA1, ALG11, CREB5, SIVA1, YEATS4, ECD, DYNLL1, IMMP2L, KPNA6, CDK12, SLC17A7, DNAJC16, SERPINI1, TSLIG3B, FOLR3, EPM2AIP1,
KIAA0232, DRC7, RBM5, TUT4, RCAN3, GIMD1, ETV6, MRPL17, OR51A2, CCNE1, CATSPERG, PHKG1, PPM1G, TBC1D2, FASTK, IL1R1, C6orf163, RALA, TNFSF9, TUBGCP3, DTWD2, HNRNPH1, CYP4V2, KCTD3, ZNF582,
USP36, RMDN1, NBN, BLOC1S5, TMEM67, CCDC38, DUSP6, SPRYD3, ZNF354A, MED9, ACTR8, CCDC43, TMEM187, CDC25B, SPAG8, TYW5, SLC25A1, RPS20, BSG, SLC25A45, ZMAT5, SCYL3, SKIL, DNAJC3, WDFY2,
SDF2, RPS12, SACM1L, ARL5A, ZDHHC16, DYRK3, KIF3B, VILL, AAK1, ZNF713, NDUFA8, KIF16B, CAVIN3, GIGYF2, ARID4A, CD2AP, ATAD3A, PIK3R2, ZSWIM1, MYBPC1, CFDP1, DCTN3, FBXO7, ACYP1, GATB,
HVCN1, ZKSCAN8, BCHE, SLC2A4, TRAF4, CPNE1, CHST13, VPS18, MAD2L1BP, CSPP1, ZDHHC6, MIIP, C12orf43, MYO7A, SLC7A8, RBMX2, NOL11, PEX39, EHD3, RNF214, DNAI3, EML5, UVRAG, DSTN, PEX13,
YIF1B, PGBD3, LCMT2, SMYD5, CFAP97D1, RAB1B, MAGEH1, MYB, NVL, BORCS5, MBP, MARVELD2, CLASRP, MT1X, ZNF331, UCK1, MAPK1IP1L, PLS1, DRC10, TAOK3, CDCA3, TELO2, ARMC3, WWC1, MAP3K11,
PRPH, APBA2, MCEMP1, SUOX, RNFT1, CIAPIN1, THAP9, CDKN2D, PFKL, HINT2, S1PR2, CPAP, SLC22A23, DCC, ADAM9, CPD, ABCB6, NXT1, C5orf34, PM20D1, AFG2A, LEKR1, YBEY, MAST4, FAT3,
IL33, KRABD3, SRI, RPL18, PCYT1A, PDE4D, C19orf48P, ALDH7A1, PRMT9, SEMA3A, FAM50B, RPGRIP1L, MS4A7, CHKB-CPT1B, BKGD, PIP5K1B, GAN, ACY3, USP14, C13orf46, SPATA24, MRPL55, ELK1, OR51A7, FGF9,
TSLIG2, GTPBP1, DHX9, SPEF2, LMBR1, PKIG, ALOXE3, SPRED2, RPS29, RBM4, HOOK1, GPR146, URGCP, TMEM128, AMACR, P4HA1, NDUFAF7, RFX3, SKA2, TUBA1A, TPX2, CCDC71L, RFWD3, H2AZ1, PRP4K,
RNF128, GGN, IRF3, AHCYL1, GLTPD2, KDM4D, WFDC10A, ZNF669, TRPM6, LRIG2, TTC19, HSD17B11, DPH6, BCKDHB, ZFHX2, RPS16, MAT1A, CLK1, BRSK1, NFYC, STX5, HLCS, PPP2R1A, AP4M1, ATG3,
MEMO1, VWA2, SYNJ2BP, GPX1, TIMELESS, RAPH1, ZNF788P, BLNK, SLC12A1, MPP7, SHC3, MMP13, EIF1AX, SCNM1, LEMD2, RABGGTA, FBXW8, LNPK, RIT1, PTPRG, DLG2, CC2D2A, PRADC1, WSB1, HSPE1-MOB4,
CASKIN2, TNFAIP8, LARS1, ZNF8, KLRC2, CCDC117, KIF27, NMD3, FKBP15, CST9, PCBP4, FAM162A, VPS50, FAM76A, RPA2, RANBP1, EMC7, SBK1, TRBV13, EFCAB11, ECHDC1, ACADM, DCP2, PDE6D, DHX33,
SLC25A40, MED29, SPNS2, NUP214, CORO2A, TRIM33, HK1, COX8A, SPON2, STAMBP, FMO4, ZNF419, LUC7L2, DNAL4, SS18L2, ENC1, PGAP3, BCAT2, ZSCAN23, RALGDS, UBE2C, SMAD2, KMO, RPL41, KIFC1,
NAGA, SLC10A3, GLI4, TENT5B, IAPP, TARS1, ZNF71, RIDA, RAD54L, ADRM1, FCF1, SEC63, TJP2, LBHD1, CPED1, SULT2B1, TFIP11, BLZF1, ZNF321P, COPS4, SLC25A25, CCNG1, USP31, TMBIM6, MBD1,
KLF10, EGF, ZNF416, TRAJ21, G6PD, UXT, DDX41, DLGAP4, SPCS2, ERI2, DAPL1, CEP295, ZNF396, SP3, CYCS, ARID3A, KANSL1L, SMPD2, CFAP58, PDCD11, TSPAN17, CFAP36, SCFD1, COL13A1, RAB21,
HOXC5, SIM2, COG2, LYRM2, ZNF254, UQCRQ, LSM10, NRBF2, GOT2, PLEKHG1, EEF2K, NYAP2, C4orf50, ENOX2, ADNP, CARD14, NIPAL3, CAMTA1, CXADR, ZNF622, CBX5, FH, TYW1B, GGCT, SENP7,
MTHFD2L, ABITRAM, PCYOX1L, TOR1AIP1, TMEM79, RAD21, PIGB, TRIM59, CCDC126, FIBIN, AMD1, ZNF860, CORO1C, SFTPA2, PPP2R5A, CAPS2, FKBP2, MTRF1, IFT56, PRPF40A, CKS1B, CFAP298-TCP10L, FYTTD1, GNG4, MARCHF8,
IGLV9-49, POU2F3, ZNF587B, ID1, HNF1A, SLC30A5, CAP2, ADH7, C19orf38, DNER, PCDH1, ARPC5, NF2, DKFZp434P228, TBK1, LINC02694, ARPP19, HASPIN, ARID5A, ZNF75A, PITPNB, TCEANC2, PGAM5, F10, GTF3C2,
CPSF3, LCORL, TRAM1, ARL2, ZNF195, KIF22, WBP1, BCL2L14, KAT2B, CNOT6L, MBTPS2, DEPDC4, WASHC3, TAB1, UMAD1, NOL10, NDUFAF8, VAMP7, CTNNA1, IL20, COQ8A, PRPF3, TRIM21, LLPH, CARD19,
TCIM, CEP350, SCN1B, CCKBR, KIAA1217, RC3H2, CPVL, FRRS1, CFAP96, SORT1, PVALEF, APOLD1, H2BC4, RHEBL1, SLC22A5, TMED7, POC5, CFAP52, HNRNPM, BIN1, ASS1, ANKIB1, TRIP4, CITED1, TSHZ1,
RPS6, ZNF790, C1orf52, ZNF202, BDH2, TNFRSF10D, FAM20A, PHLDB2, RPS23, ATP2C1, DIO1, MKI67, CC2D2B, REEP6, ASIC1, KMT2E, EIF3F, PRSS23, FASTKD5, TLCD5, PES1, POLD3, CALU, DMWD, SPAM1,
MLLT1, TRGJP, CCNG2, MPHOSPH10, BIN3, RMI1, PAWR, SASS6, SPATA20, CCDC160, PCDHGC3, INPP5A, RAB12, FAM199X, ZNF687, CCDC18, CCNYL1, POLB, NDRG2, WNT1, ZNF649, MIMS1, METTL17, LACTB, PLEKHA6,
MACIR, TUBE1, RASGEF1B, POMT1, HNRNPA1, HAUS5, BRWD1, RIMBP2, TMEM156, CENPF, HEMK2, ZNF444, ZFAT, CIMIP5, MSRA, SNRNP200, SMARCD2, TEX36, FAM47E, LAMTOR3, PRICKLE4, SLC16A13, DCTN1, YIPF3, CHAC2,
USP16, PTPN1, QPCT, AP2B1, CDK18, FKBP1A, NAPG, TMEM14EP, CIC, BTBD18, RANGAP1, HEXIM2, RCC1, SCRN3, GRAMD2B, UQCRB, GADD45G, PRR13, RWDD2A, SPRYD4, ACTR1B, NUBP1, PTGDR2, SLC29A2, DCBLD2,
LRP1, MBD2, NISCH, UBE2E1, BRCA1, DNAH7, PRRC2C, TNFRSF21, LRRC47, ARMH4, PRKN, HGD, RAB5A, PROSER2, NUP50, POMT2, GIPC2, BFSP1, NDUFA2, BUB3, MARCKS, CRY2, BICD1, KIF21A, MRPL24,
COX19, HPRT1, PIBF1, UST, GALNT13, ZNF414, EIF2B5, ARHGAP26, IL1RAPL1, ATP5MK, PLSCR1, TIMM17A, EIF5A2, SLC39A8, MED19, SYNPO2, BICD2, PMF1, RPL38, ITCH, ZC3H12C, MAT2A, MAMDC4, ANKS1A, IFIT3,
FSAF1, ALG9, KCTD9, DPAGT1, TRAPPC4, NUP85, OSBPL3, NPTX2, LIMD1, TFCP2, TRIB1, ALS2, MFAP4, RFC1, MYO1B, NXPE3, TOMM40L, CCNJL, EFNB1, C5orf15, TICRR, INTS7, TMED4, TTLL6, TMEM231,
ALDOB, CAPN10, MAP7, P3H1, INAFM1, INTS4, TMEM87B, ZC3H7B, CWC15, NDUFV2, ANO10, BCO1, ZNF827, HELQ, ELP1, TMEM256, ACADVL, IGSF9B, C22orf46P, MKKS, PALM2AKAP2, FAM81A, CLIP1, GANC, STIM2,
DOK7, LCE1E, NEURL2, TCEANC, GPHN, CYP3A43, UBR5, HMGCS1, PCCA, DPH2, IL4, ZNF526, TMEM185A, CHN1, DDX19A, PHF21A, SAXO6, ASNSD1, SCGB1D2, TMEM126B, SHB, BSCL2, ITGB1BP1, RAB3GAP2, TFB2M,
ME1, NPR2, SLC9A6, KDM8, ZFYVE1, EIF2A, CCT3, MS4A14, SNX29, VPS4B, ERI1, PELI1, CNBD2, ZNF552, ATP5F1B, RPL13, KTI12, GLS2, ECH1, TLNRD1, LRRC1, SLC27A4, CCDC134, RPS11, SPEF1,
FARS2, RPS14, USP2, SOX9, EXD2, PSMD12, NMI, CD177, HDAC7, DRD2, PHF20L1, C8orf74, ZBTB39, GFRA3, ZBTB26, ATP2A2, MCU, FCRL6, ARL5B, MTMR3, EYA3, OPTN, HSP90B1, SAP30, AREL1,
MFN1, CBLL1, RPS6KA5, REXO4, TNPO3, TRAPPC6A, RNF145, PCDH8, ARMH3, DIS3, PLAAT1, AHNAK2, PPA1, MICU1, GAR1, MYL6B, ORAI2, QRICH1, STARD9, EIF5B, COL4A2, MAP3K13, ABCA2, TASOR2, IPO8,
ZNF280D, SELL, PPP1R12C, ZNF138, KAT6B, MAP3K12, FIP1L1, EXOSC10, ZNF510, TTC6, ZNF585B, AK9, NEUROD4, CLTA, SGO1, TMEM125, GAPDH, SLC43A1, EEF2, NBEAL1, IL20RA, TULP2, IGSF23, MRPS11, IRAK2,
HYAL3, LOXHD1, NRAS, TRAJ31, SMG8, PHETA1, EED, POLR2I, SCLT1, H2AC11, NSUN6, GATM, RIPK1, ARHGAP24, INS-IGF2, TAF11, CIP2A, TMEM161A, ZNF787, PROK1, MON2, PRR12, FBXO10, RSPH6A, RPS6KB1,
RANBP3L, GFER, PCDHB7, P2RX7, DEFB129, SRFBP1, MICAL1, MAP6D1, TMEFF1, MTHFD1, MORF4L1, NSMCE4A, FHOD3, TASOR, PELI2, ZNF653, ELOVL5, FUOM, GRB14, CSNK2B, ANKRD39, PPIG, COIL, PSEN1, SWAP70,
SLC25A24, REXO1, MBIP, MBLAC2, NENF, TTYH3, LRRTM3, VAMP1, FRS3, RPL36A-HNRNPH2, PAF1, LMNA, SLC2A12, SRSF3, DIS3L, TECPR1, ICE1, FAH, TMEM266, GRK6, TRAV12-1, INTS13, MTMR9, BNIP3, ZNF594,
TMPRSS13, TSPAN13, NFYA, WDR5, ELMOD3, PHF14, GEMIN2, ZNF524, TBC1D25, KRTDAP, PITPNA, PSMA5, TMEM69, DNAAF3, ATPSCKMT, NBDY, PIPOX, ARHGEF2, CNIH1, PCDHGA3, OR13J1, GPD1, PHF20, IARS2, AKAIN1,
SCAMP4, FPGS, DNPEP, ARL13B, NOCT, VSIG10, VWC2L, TYW2, COQ3, ARHGEF4, PGK1, WDR75, SLCO1B3, DEFB132, CELF3, ROS1, ADSS2, TBC1D13, PEX12, C2orf15, MAP3K9, PALS1, PCDHB10, OLFML3, RAD23A,
SLC2A13, VASP, RIBC2, ZNF844, ZKSCAN5, COPG2, GRPR, UBALD2, KCTD16, P3H4, ZNF318, ZNF626, SMPD1, MUL1, NFATC2, TCEAL8, NEURL1, PPM1D, PHF12, MIB1, EIF2S2, FAM193A, PTK2B, DNTTIP1, GTF2F2,
SH3GLB2, TTC8, C19orf44, POLRMT, FAM89B, JMY, LOC102723971, METRNL, TIPARP, FAM151B, NR2C1, EEF1AKMT2, HNRNPA1L2, THAP11, CALM3, EMG1, RPL9, JMJD6, DEF8, TRMT10C, ELP6, ENOPH1, DIP2C, DUSP7, SYN1,
ADAMTS8, LMOD3, SEC13, EGR1, ZP4, FLT3, PLA2G12B, DROSHA, KCNK1, ZNF407, VDAC1, ZG16B, WDR87, TSPAN3, RNF121, NOD1, WDR55, ZDHHC7, PLAC1, TRNAU1AP, TRIM14, INKA2, ARL14EP, GLS, MRPL3,
DVL2, ASH1L, LRSAM1, DST, NTPCR, APOBEC2, THUMPD1, SLTM, CREBZF, PLAA, ZNF227, DNAJA2, ALG5, ABHD16A, CTTN, OAZ1, CTTNBP2, ENKD1, CCDC180, NCBP2, FARP2, N4BP1, CPSF4, TYSND1, RGS7BP,
ACTR10, CLIC4, ZNF165, DRAM2, ZFAND4, RPL17, RFK, NCSTN, SPACA5, IRF2, XPNPEP3, PDSS1, GOT1, GID4, C11orf98, TCHP, FAM174B, HELZ2, RASAL2, SAP130, CXCL2, RBFOX2, SREBF1, COL23A1, PIERCE2,
LRRC36, AURKA, TAS1R1, MRGBP, LYPD6, ACTN3, ALAS1, PLAG1, KCNB1, SSC5D, NCBP1, HOXC6, HRNR, METTL14, NLRP14, MRPL34, STYXL1, SEC24D, POLE, KLHL22, TRIM37, GGCX, WDR5B, SFR1, PRRT2,
PRKACA, RUFY3, PI4KB, TXNL4A, SLC25A23, FAM107A, CTNNBIP1, UGT2B28, RBM27, TSFM, ZBTB49, TMEM97, DENND5A, CSTF3, SPOP, ARL6, DEXI, SLC8A3, PBRM1, STXBP3, KBTBD6, H2BC17, GULP1, THAP7, COQ4,
TP53INP2, MRTFB, HOMER2, CCDC78, FRK, XYLB, ZNF562, CCSER1, RNF181, GLB1L3, SP2, YPEL4, BICRAL, C16orf46, TMEM25, ACADSB, SAP30BP, LPXN, TRUB2, OR4Q3, GINM1, TMEM243, NDUFS1, FBXO4, CHEK2,
IARS1, DNAH12, CPA3, ERLEC1, DCTN6, KPNA2, MIX23, NUDCD2, ZNF335, CFAP95, NPHP3, NTS, CAB39, CYB5D1, FBXO27, CPOX, IL5, SUSD6, TSEN15, TRAV8-6, GSX1, DPH1, ZNF460, MRPS9, RPRD1A,
FCHO1, MTHFR, DOC2A, NDUFB2, PTEN, CLCN6, H6PD, TBC1D31, RNF11, MAML3, MAP3K5, LRRIQ1, COASY, PDLIM3, REN, PACSIN2, SLC2A6, ARHGEF18, RRAS2, RAMAC, SLC25A32, SEPTIN11, PKHD1, SRP14, NUDT13,
RPS24, SLC48A1, FMR1, GOLGA5, IPO11, CTXN3, AQP9, CIPC, IBA57, SAPCD2, ALPL, VPS51, HAS3, RNF111, SYCE2, SLITRK6, PSCA, CLDN25, EXT2, AGAP3, SF3B6, ZNF142, SCAPER, MB21D2, RSRC2,
UBR3, RMP64, SYNJ1, PJVK, RNF26, KIFC3, GRB2, CTDP1, CELSR3, COX5A, MTFR1, GALNS, SPOUT1, MRPL42, ZSWIM6, SLC35G2, CCDC97, CCDC163, C2orf69, ZBTB7C, SCAMP1, LYSMD1, ZNF217, ME2, OARD1,
DYNC2H1, ERI3, USP54, CD302, PEX7, DNASE1, CSRNP2, PIMREG, MOB3C, IFI44L, STARD10, HES6, DHODH, PDIA5, GNL2, C1GALT1C1, TTBK2, PLA2G4D, VNN3P, NHLRC2, OSBPL10, METAP1, RAPGEFL1, BCO2, SUGT1,
INF2, TDP2, DEGS1, PLS3, DDX54, IP6K2, ERP29, EYA1, BRICD5, SLC45A3, LPP, ARF4, ORMDL2, CNTD1, FKSG59, SCAF1, ZNF549, NRTN, ENTPD3, HDGFL2, KIF1C, ATG16L2, KATNB1, NALCN, ADH1B,
METTL3, TRIM52, RNFT2, CNST, ACBD7, CYB561D2, HTR3A, TASP1, TMCO2, FMN1, PCSK7, CDK19, ZNF558, TEP1, CCDC59, MLF1, TBCA, PSME3, EEPD1, TMF1, CDK20, TXLNG, ZMPSTE24, ZFP90, EP400P1,
JPH2, TREML4, BOD1L1, WDR37, RAD51AP1, STMN3, TEAD2, SUCLA2, RBM25, NHEJ1, KIF14, TECTA, RP1, NUP62, KANSL2, STING1, SLC31A1, TNFAIP3, VMO1, C19orf25, SUDS3, CDKN2C, DEDD, PEX26, POLE3,
SLC35A2, TUBG2, CHD1, ADO, SELENOK, DIPK1A, STAP2, RWDD2B, TMPRSS11F, SUCO, SUMO2, ANKZF1, PTGS2, PWWP2A, INPPL1, NME2, ADD3, ATG2A, ANKRD22, RTCA, DNAAF9, SAMHD1, PPAT, E2F4, TMEM14A,
UPP2, UBE2Z, THAP1, FYCO1, RBL1, TMEM242, KCNQ1, LMF1, MTFR2, TMEM54, MACROD2, EPB41L4A, LOC730098, NAB1, PAFAH2, GALR1, MGME1, RAB27A, PREPL, RNF217, C12orf60, ACSL1, RNF144B, PIM2, UNC45A,
ZSCAN22, ANAPC2, WDR11, RNF166, PPP1R3F, CUEDC2, MRPL33, FKTN, EEF1G, C5orf47, MIB2, LRRC57, SMC1B, NOLC1, RBM19, MRPS30, MTF1, SZT2, TENM4, MYH7, VPS28, SSBP1, DSC2, HMGXB4, DDX51,
USF1, ZFC3H1, WAC, ENPP5, CEP164, MYLIP, SLC25A20, IL24, MTCH1, HSPB6, CNOT1, APOL6, TMEM259, CLDN3, PLEKHD1, ACVR1, MICAL2, HOXC13, ADGRG7, MICU3, SRD5A3, HNRNPU, PRRC2B, SLF1, TNK1,
MYO5B, FTSJ1, XPO1, MYBBP1A, PGRMC2, GAREM1, DCTN4, PPP4R1, RAB5IF, NDUFB5, EIF1AY, CLN3, NLN, CD320, CCNH, ZNF576, INTS1, SHLD2, LRIG1, NPM1, KMT2B, HYCC1, TARBP1, CDCA5, THAP5,
AKR1D1, DIMT1, ADSL, PSMA4, ZNF677, GUCY1A2, PASK, TMEM68, TLCD3B, LIMA1, DNASE2, NHSL1, CCN5, RPL19, KMT5B, C6orf58, GBA1, NIPSNAP1, CALR, XPC, RIOX1, PTGR3, XTBD1, ELAVL3, MRTFA,
FLVCR2, PGPEP1, KMT5C, CYP4F11, CREB1, TOE1, IDE, GNG3, PGAP2, EMP1, COQ9, LUZP2, EIF2B1, TMEM186, RPF2, WARS2, ARIH2, PACC1, ARSL, BLOC1S3, TAF4B, ZNF568, F11R, CCDC146, YOD1,
ERV3-1, ARMC8, CDK8, FAM194C, TBC1D30, FMOD, C2orf80, STMN2, AIFM1, PAN2, ODAD1, SPIN4, ASB6, DDX21, RAC1, IER2, CFAP99, PSAP, MGAT2, IRF2BPL, ZFAND6, SEPTIN8, STK11IP, LRPAP1, TMEM143,
DCAF17, TUBB2B, EFCAB12, SNX7, HS1BP3, RGR, IRX2, PPTC7, ATP8B2, ZNF223, IMPDH1, KLHDC7A, CLDN10, UBL7, NME7, TRAPPC8, MED4, ATXN3, TBC1D17, IPO4, IGFL4, CHRNA2, CUL7, PSMC6, FPR3,
PNPLA3, PDK2, SH3BP5L, PPP6R2, ZNF347, GMPPA, INO80B, ADIPOQ, STAU2, HS3ST3B1, MID1, OGDHL, ARL16, OSER1, CEP85L, RAD9B, RNF151, RPL35, TCTN1, ATXN7L1, TMPRSS2, PRMT3, U2SURP, LONP2, CFAP54,
GPR35, CD63, WEE1, LRRC69, DIPK2A, PEAR1, STX3, NOL6, UBAP1L, PSMC3, IFT22, HAVCR2, ZBTB20, TMEM170A, PDK4, SMIM26, DEPDC1, BBIP1, RHOBTB3, TIGD6, NLGN2, C18orf32, SHROOM3, FKBP14, NKX2-2,
CALD1, SSR2, GPR143, ABCD1, ATP2B4, CHCT1, TMEM207, MTERF2, ZFP82, PIWIL2, NCAPG2, NAA50, ABHD18, MAP3K7CL, SMIM12, GADD45B, MED13, TAPBPL, RMND1, NEK1, CS, AKR1B15, PHOX2B, B3GAT3, SREBF2,
EIPR1, APMAP, MACROD1, DYNLRB2, HES7, TLR10, KNG1, MYD88, TSPYL4, AMBRA1, PTAR1, SOX10, UBXN1, CFAP210, ARL8B, KCTD6, TTLL4, IGFBP7, DUS3L, GTSE1, GRPEL1, YTHDC1, CDC73, TRAPPC2, B3GALT2,
SMIM19, LRRN3, BET1, OSGEPL1, PCDHA3, ACTG2, HBEGF, TRIAP1, JUN, VPS13C, TMEM94, RBM12, VNN2, MAGEE2, NUMBL, ENAH, DDR2, PMPCB, MED18, KPNA5, A2ML1, ACOT13, AGFG2, RHOG, BAZ2B,
TRIP10, NCK1, CCDC91, CYLD, GINS4, ZNF277, PSMD13, MARCHF2, SLC33A1, RTEL1-TNFRSF6B, CEP55, C11orf91, CCZ1B, HAUS4, RTKN2, VDAC3, GIMAP2, SLBP, CSNK2A1, XDH, POC1B, KCNJ11, IKBKB, YJU2, PCMTD1,
RPL26, CDK11B, MAPKAP1, KRT86, PCBD2, ZNF699, HSPA6, MYCBP2, SULF1, SLC19A2, FOXK1, YAP1, ZNF814, ANP32A, PARM1, KRT4, SCUBE2, RBM8A, ZNF711, RGS22, HDAC10, DOP1B, ANKRD24, TIGD3, THYN1,
TAC3, GLCE, SLC18B1, TMEM41A, PLPBP, FANCB, PRELID3B, RNASE11, CHMP4A, HIRA, DIPK1B, ZNF841, INO80E, FBXO16, INTS9, RIC3, C2orf92, SMIM20, AP2M1, RFT1, BCL7C, ZNF350, RALYL, CFAP44, GPBP1,
EPB41L5, CPT2, DMRT1, ZNF442, NINL, SYPL2, PERP, WDTC1, CNTROB, FN3KRP, RNF10, ZCWPW2, LDAF1, CIMIP2B, WFDC3, ZNF280C, KDM5A, CCPG1, PLEKHS1, OMG, MED22, CARS2, LAMC2, STK32C, TSTD3P,
NSMCE2, FBXL5, PLXNA2, ZMYM5, PIGBOS1, CEP290, EMC8, DRC3, MTERF1, ADRA1A, KIF18B, HMGB1, INMT-MINDY4, NUP58, C1orf50, PIK3AP1, FUZ, ZNF611, TESK2, HSPA5, ATG7, NCK2, REP15, SNRNP48, LARP7,
OXLD1, CNNM4, ANAPC5, DDX39A, NASP, PTPN12, LRWD1, NMBR, FOXJ1, POLR2L, EHF, SPATA18, RBPJ, ZNF234, ASB13, CTDNEP1, TRMT11, SEC24C, ACTL6B, UBXN4, CHPF2, ATXN2L, TAF4, ZNHIT3, TMED2,
FBXO17, KDM2A, PLD3, UBE2S, TBL3, TTC23, TRIM28, PIF1, UTY, ZNF783, ISG20, ZNF10, PGBD2, SCFD2, DDHD2, IPO9, FUS, FAM174A, HSPA13, NBR1, DUSP10, IL22RA2, CLDN8, SMCR8, ALDH1L1,
SUFU, SLC24A4, CETN2, BBOF1, TEX22, NDRG3, SHLD3, AZIN1, CHD6, SLC38A11, SMARCC1, HBS1L, RPS6KB2, DNAH11, MPZL3, GNMT, PUS1, SERTAD1, FBXO45, KLF5, SORBS3, MTRFR, CIAO3, DNAJC5B, RPL21,
ADAMTS15, CCDC30, COPS7B, INS, MORN2, POLI, AGBL3, KCNJ13, EAF2, RAF1, PTMA, DNAJC10, CDS1, PSMF1, SPTSSB, MRPL12, NDUFV1, DDX25, LEMD1, POLR3K, MECR, SLC27A2, ESS2, DPP8, SCNN1G,
UBA3, ARL3, BTRC, ETFBKMT, AFG1L, TNNC1, ASF1A, SLC2A7, PTPN23, MIPEP, PFKFB2, ANKRD34C, TAF1D, ICA1, C9orf152, LIG1, POLK, DUT, SLC12A2, FOXN3, DLX2, GSDMA, TBX3, CBX6, EMC1,
GPAT4, HAUS6, AKAP3, COG1, VPS52, SNRPE, SLC10A7, GTF3C5, ZNF443, RAB39B, TMEM74B, DEDD2, CFAP298, APRT, TPP2, THAP2, C3orf36, RTRAF, SLC22A11, WDR62, ZNF132, NPIPB2, ZNF7, SLX4IP, UROD,
SCLY, BLM, DYNLRB1, MYSM1, SNAPC3, CFAP73, CXXC1, CASP6, FIS1, KCND2, RHOT2, FLYWCH1, BOLA1, ZNF511-PRAP1, RAB3A, ZNF235, UBXN2B, VRTN, IRAK1, SLC68A1, GTPBP8, MEGF8, PHF23, GPR19, SLC24A1,
ANKRD18A, SLC26A6, ALDH1A1, PTK6, SART1, C2CD2, KLHDC3, EVA1C, TRAV26-2, EME1, COX20, BORCS7-ASMT, EFNB2, ACTR5, RPS15, BIRC3, ANKRD29, CPS1, SF3B1, APEX1, TMPRSS4, POLR1G, CATSPERE, REV1, EIF4B,
MTARC2, AGO2, SLC25A10, ZNF581, SMG6, UBAP2, ERCC1, AP1M2, DYNC1H1, SLC22A24, TRIOBP, FLAD1, ING4, WASHC5, CEP295NL, ANKRD11, ZNF793, BAIAP2, SMC3, CLCN3, GABBR2, HAPSTR1, ZNF506, LYSMD3, NCBP3,
CCDC167, RNF182, MRPL36, TM9SF3, TUBA1B, ABHD10, OPN5, ZNF44, MYO19, LRRC28, HES4, CATIP, LSG1, COPA, ZNF786, SEC62, ZNF26, H2AC12, DNALI1, PIGZ, SARNP, SCO2, GPRC5B, ZNF521, SLC49A3,
KPNA3, ATF6, NOAZFP, RAD9A, MBD3L1, IVNS1ABP, CTU1, CCDC186, AUNIP, NRDC, MRPS25, DHFR2, BRI3BP, SENP6, MRPL27, SDHD, HELB, HACL2, SEC31A, CSTF2, GLIPR1L2, BOD1, ATG101, ELK4, ZNF843,
ANKFY1, CCNB1, ZNF383, NEDD4, GPANK1, PA2G4, RNF43, HGSNAT, PSMC3IP, IGLJ4, OGT, PCM1, RPL13A, MAP3K6, ESR2, RPS13, ZNF792, PGS1, TOM1L2, SRSF4, TRA2A, LPCAT3, SAMD10, EDEM3, DHX8,
NFU1, AP1G2, EIF3M, STRADA, INTS10, SAT2, EXO5, SDHAF1, ZNF324B, ZC3H7A, AACS, LRP12, AURKAIP1, ZHX1-C8orf76, PML, CHD1L, C10orf53, SNX16, HSD17B4, TAOK1, TTC23L, UBE2R2, CSAD, RAB6A, FRS2,
NDST2, DYNC1LI2, BAZ1B, ZNF256, TMEM181, YAF2, SORBS1, CCDC86, ADCY3, TMOD3, ANO8, STX1A, PPP6R3, PEF1, NDST4, FZR1, CCDC150, NAB2, TRAPPC1, MAD2L1, ASB8, LIX1, VNN1, PPID, BCL2L2,
INTS14, DCTN2, CLCN4, THAP6, PDE4B, ZNF648, EMD, CBR4, ABCB10, ZNF207, RABAC1, CCDC50, ZNF512B, LETM2, BTN2A2, PSMB5, PSMC1, FBXW11, NOP14, PRKACB, FSIP1, GALE, TIMM10B, TMEM223, PTCD3,
PNRC2, PMVK, UBE3B, MYRFL, PBLD, MRPL57, USP38, C3orf38, FAM229B, PPP5D1P, SLC38A6, SPATS2L, SMIM8, SLIT3, ATP5PB, TNNT2, ZFP30, RPAP2, APC, HDAC5, LARP4B, GABPB2, OGDH, EPHB3, ECT2,
SPRYD7, CCR8, RPL36AL, DKKL1, BNIP2, ERF, GBP2, RAB35, URB2, HYI, RPS2, POLR1F, GGA3, ZNF781, ZNF627, ELAPOR1, NFKBIZ, CKAP2L, ARHGAP10, CAND1, MAP2K6, KLHL25, NOA1, PDE6C, NUCKS1,
IMPDH2, KRTAP3-1, DNAJB11, TACC3, NT5C, MED28, FAM168B, TXN, UGT2B10, ABHD5, MMRN2, BIRC5, ENKUR, NECTIN1, CNNM2, ZMYND8, NDC80, ABCD4, ALCAM, STX10, IQSEC2, GNAS, SEC24A, SPTBN1, FERD3L,
PCDHGB1, TRGV9, CFAP91, ZNF646, TMEM101, BASP1, DHPS, RSRC1, GGH, CCDC88A, SHOC2, BAG6, PCLAF, GNAI3, PARP4, NKAP, PIGW, SNRPB, LIMS1, CCDC89, RPP14, AMH, PDE3B, PARL, MMS22L,
APLP2, UBIAD1, SACK1F, CASP9, TBC1D1, NEK2, FER1L5, KIF12, CCDC138, INCENP, CES2, PKD1L3, PROSER3, PITPNM2, CDK1, ZNF397, ZSCAN12, RBMXL1, CHLSN, SEPTIN12, ACAP2, RPL29, RNASEH2B, DSCC1, MBD4,
CARNMT1, DSTYK, AEBP2, NEK9, POP7, ATP6V0A1, TSSK6, RANBP9, PRKCZ, ELP3, PRKCD, SLC35A4, CERS5, KMT2C, MB, ZNF644, PAIP2B, VAV3, PIGS, ABCF2, ZNF836, RNMT, ATG12, SWI5, KRABD2,
PC, OTUD3, ZBTB4, CCDC194, RREB1, ZCWPW1, PSMC2, HPN, GNRH2, UBR4, PRAME, MMAB, OSCAR, EPHA7, GPR108, HSPA9, RUVBL1, PTCD1, RPL23, NECTIN2, TRIP11, ALG10, MACO1, APBB2, SLC7A11,
PIERCE1, CD81, DDX60L, RPL3L, CHKB, USP11, TRAF7, TBX4, HEATR1, SPAG9, NHLRC3, HES1, SMC4, UTS2B, NCOA3, BORCS7, RBX1, SF3B3, PIGA, USP8, LETMD1, RPL34, NAA16, CHMP5, RCSD1,
FANCC, TARS2, NPAT, NUS1, PXN, GSTM3, TCF3, TMEM141, DGCR8, BCL6, IL12RB2, FEN1, CHIC2, PYM1, TFAP4, JOSD2, VRK3, KCNH7, LARP4, CDC123, ARRDC2, KBTBD4, MRPS23, PLEKHG7, CGRRF1,
MAGI2, SLC25A4, NIPAL2, TMEM175, CAMK2N1, LEMD3, CHMP1A, CDC6, YBX1, PUS7L, REEP3, CBX3, DRC12, ZNF862, TTC33, SLC25A30, PDE12, H2BC3, H2BC11, DKC1, MORN5, MDH2, AKIRIN2, VPS35L, SNTA1,
KLHL41, SLPI, GAS2, KBTBD3, SLC39A6, PNPLA8, SETBP1, IPO5, UBE2K, EIF4A3, APLF, MT2A, UBQLN1, DYRK1B, SEMA5B, NDUFB6, DHX38, ESRP2, ATXN1, ZNF727, HSCB, HPS3, TSN, SDE2, NF1,
DECR1, TADA3, DEK, EPC1, TRAV5, PHYH, TMEM45A, AGA, ZNF878, CAPRIN1, ZNRF2, SLC25A34, DPCD, XRN1, PSMD1, CHCHD3, TMEM252, DMGDH, DKK4, RDX, GATC, ARPC1A, RUVBL2, TSC22D3, PCDHB9

Transcription factor: NKX3-1 (NK3 homeobox 1)
